Gene list: TG(18:0/o-18:0/20:3n6)
Species: Homo sapiens
Database: Harmonizome dataset HMDB Metabolites of Enzymes
Link: http://www.hmdb.ca/metabolites/HMDB45466
Set type: metabolite
Association: protein-metabolite associations by manual literature curation
Measurement: association by literature curation

Genes (34):
APOA1 APOA4 APOA5 APOB APOC3 APOE CD36 CEL CES1 CETP CPT1A CPT1B CPT2 DGAT1 DGAT2 LIPA LIPC LIPE LIPF LIPG LPL MGLL MOGAT1 MOGAT2 MOGAT3
MTTP P4HB PLB1 PNLIP PNLIPRP1 PNLIPRP2 PNPLA3 PNPLA4 SLC27A1
